exo-alpha-sialidase activity
Xenopus tropicalis, Gene Ontology annotations

Catalysis of the hydrolysis of alpha-(2->3)-, alpha-(2->6)-, alpha-(2->8)-glycosidic linkages of terminal sialic residues in oligosaccharides, glycoproteins, glycolipids, colominic acid and synthetic substrates.

Identifier: GO:0004308
Parent terms: is a alpha-sialidase activity
Aspect: molecular function
Evidence codes: IBA biological aspect of ancestor; IEA electronic annotation

Genes annotated directly: enables, IEA; IBA (5):
- neu1 (neuraminidase 1 (lysosomal sialidase))
- neu3 (sialidase 3 (membrane sialidase) gene 1)
- neu3.2 (neuraminidase 3 (membrane sialidase) gene 2)
- neu3.3 (neuraminidase 3 (membrane sialidase) gene 3)
- neu4 (neuraminidase 4 (sialidase))
